Compound: ER-27319
Species: Homo sapiens
Database: Probes & Drugs

Targets (8):
- HPGD (15-hydroxyprostaglandin dehydrogenase): biochemical pActivity 4.55
- RORC (RAR related orphan receptor C): biochemical pActivity 4.88
- SYK (spleen associated tyrosine kinase): inhibitor; biochemical pActivity 5.0; cellular pActivity 5.0
- TDP1 (tyrosyl-DNA phosphodiesterase 1): biochemical pActivity 5.2
- RECQL (RecQ like helicase): biochemical pActivity 4.5
- FBXO3 (F-box protein 3): biochemical pActivity 4.85
- GLA (galactosidase alpha): biochemical pActivity 4.72
- APEX1 (apurinic/apyrimidinic endodeoxyribonuclease 1): biochemical pActivity 5.05
